LMX1B (LIM homeobox transcription factor 1 beta)
Homo sapiens, ChEA3, Enrichr query co-occurrence library

Content: the 300 genes that most often appear with the factor in gene lists submitted for enrichment analysis

Co-occurring genes (295):
HHAT, CELSR1, PTP4A3, CHD6, GATA3, BMP7, ANK1, PRDM16, GLI2, MSX2, LHX2, NCOA3, PAX6, CACNA1A, ZFHX3, FGFR2, ALX4, PXDN, FOXA1, NAV2, SLC6A2, PAX2, TINAGL1, MRTFA, GBX2,
MAFB, SOX9, CDH4, WNT7B, NR2F2, CASZ1, EN1, EBF2, NTN1, LPAR1, SHANK2, MEIS2, EBF3, KCNMA1, ONECUT2, MSX1, IRX1, NTRK2, PAX7, EYA2, MEIS1, NELL2, BCL11B, PITX2, RGMA,
PLPPR3, EN2, NFIX, IRX5, TFAP2A, FOXC1, DLX2, RORA, EGR1, TFAP2B, SIX2, NPPC, RUNX1, NGFR, AURKB, TBX1, MECOM, ZIC2, FGFR1, KIF26B, NR4A2, TBX3, IRX2, CACNA1H, PCDH1,
LRIG1, NR2F1, LEF1, PAX5, CUX2, DLX1, AUTS2, CADPS2, TFAP2C, GRID1, ESRRG, NFIA, COL2A1, LRP2, SOX11, COL5A1, GFRA1, GATA2, EGFR, RTN4RL1, PAX3, BHLHE40, BCL11A, PDE10A, NFATC1,
LMX1A, INHBB, WNT4, OSER1, THBS1, RET, FOS, PTPRN2, CDH22, FGFR3, FOXD1, LFNG, BDNF, RBFOX1, IGFBP5, PROX1, HOOK2, IRX3, SDK1, CYP26B1, ADGRB1, SHOX2, BARX1, NR5A2, ZBTB16,
EFNA2, NRXN2, INSM1, TBX15, EBF1, NPTX1, FZD9, PITX1, EFNA5, FOXA2, SOX2, LHX1, SULF2, IGF2, SATB2, PTPRT, HOOK1, RELN, PLXNA2, DPP6, FOXC2, BARX2, GDF15, DLEC1, ATF3,
LOXL2, SORCS2, CYP1B1, POU4F1, NCOR2, GRIK3, SFRP1, UNCX, TEAD1, HMGA2, WNK2, LHX9, SALL1, TENM4, ERBB4, PREX1, SLIT1, CDK5R2, NFIB, COL18A1, ESR1, ADCY1, TCF7L2, GAD1, CACNA1C,
SIM2, CELF4, SEMA6A, OLFM1, C1QTNF1, IGF1R, PKNOX2, LGALS12, GRM4, IRX4, EGR3, SYT7, FOXP2, SDK2, C1QL1, NFASC, LAMC2, WT1, CCND1, CBLN1, OTX1, MELTF, EPHA4, SMAD6, RNASE12,
AFF3, LHFPL3, EGR2, MRC2, RAP1GAP, CLSTN2, AJAP1, AHNAK, POU3F2, FLT1, MNX1, SPOCK1, DDR2, CDH13, CADM1, GATA4, LHX5, EPHA2, DLX3, MN1, CACNA2D2, NFATC2, NPTX2, MLF2, COL1A1,
HOXC4, EPHB3, GABRB3, NTRK3, SLC1A2, GAS1, GDNF, KIF1A, PTPRU, PDGFRA, FOXB1, NPAS3, DACH1, ROBO1, EMX2, CDKN1A, THSD4, HOXB9, FOXF2, EMX1, CRLF1, CACNA1G, SIX1, TPM1, TRPM2,
EYA1, PBX1, KCNG1, BACH2, SHH, NRG1, ABTB3, DLK1, KCNB1, RUNX3, ALDH1A2, PLXNA4, NR5A1, SOX5, SMOC2, SEMA5A, KLF4, ADRA2C, PCSK6, WNT11, CDKN1C, ATP2B4, IRS1, CNTNAP2, DLGAP2,
PRDM1, GLI3, CACNA2D3, GATA6, SERPINE1, ZFHX4, CXCL10, GRHL2, LINGO1, ZIC1, UNC5A, WNT5A, DLX5, NTM, UNC5B, ASIC2, TLX3, GATD3, FOXD3, ANK3
